# 8-FLUOROTRYPTANTHRIN

Organism: Homo sapiens
Source: DGIdb

Targets (6):
- HSP90AA1 (heat shock protein 90 alpha family class A member 1): DTC
- SENP8 (SUMO peptidase family member, NEDD8 specific): DTC
- NFE2L2 (NFE2 like bZIP transcription factor 2): DTC
- APAF1 (apoptotic peptidase activating factor 1): DTC
- MITF (melanocyte inducing transcription factor): DTC
- ATAD5 (ATPase family AAA domain containing 5): DTC
